Disease: distal myopathy with anterior tibial onset
Species: Homo sapiens
Database: Rat Genome Database disease ontology annotations
Description: A distal myopathy that is characterized by onset at 14-28 years of age starting first in the anterior tibial muscles and involving both upper and lower proximal muscles that has material basis in homozygous mutation in the gene encoding dysferlin (DYSF) on chromosome 2p13.
Identifier: DOID:0111187
Synonyms: distal muscular dystrophy with anterior tibial onset; DMAT
Parent terms: is a autosomal recessive disease; is a distal myopathy
Evidence codes: EXP inferred from experiment; IAGP association of genotype and phenotype

Genes annotated directly (1):
- DYSF (dysferlin): EXP from CTD PMID:15535137; IAGP from OMIM; IAGP from ClinVar PMID:11198284; 14 more
